Cell type: Neuroepithelial cell, Cerebral organoid
Species: Homo sapiens
Database: CellMarker 2.0
Cell Ontology: CL:0000098
Papers: Glial cell diversity and methamphetamine-induced neuroinflammation in human cerebral organoids. Molecular psychiatry 2020 (PMID 32051547)
Tissue: Cerebral organoid
Condition: normal

Marker genes (3):
- VIM (vimentin): experiment (PMID 32051547)
- KLF4 (KLF transcription factor 4): experiment (PMID 32051547)
- VCAN (versican): experiment (PMID 32051547)
